Organism: Homo sapiens
Source: Enrichr library Azimuth 2023
Set type: marker genes of a cell type
Resource: https://azimuth.hubmapconsortium.org/

Genes (9):
- PRKG1 (protein kinase cGMP-dependent 1)
- HS3ST4 (heparan sulfate-glucosamine 3-sulfotransferase 4)
- TAC1 (tachykinin precursor 1)
- CA8 (carbonic anhydrase 8 (inactive))
- CA1 (carbonic anhydrase 1)
- NOS1 (nitric oxide synthase 1)
- KIRREL1 (kirre like nephrin family adhesion molecule 1)
- LAMP5 (lysosome associated membrane protein 5)
- OPCML (opioid binding protein/cell adhesion molecule like)

Gene list: Motor Cortex-cluster-LAMP5+ CA1+ Layer 1-6 GABAergic Neuron
